Organism: Mus musculus
Source: miEAA, GO Annotations indirect mature

microRNAs (34):
- mmu-miR-128-3p
- mmu-miR-129-5p
- mmu-miR-134-5p
- mmu-miR-136-5p
- mmu-miR-17-5p
- mmu-miR-181a-5p
- mmu-miR-185-5p
- mmu-miR-1897-5p
- mmu-miR-1943-5p
- mmu-miR-1971
- mmu-miR-1981-5p
- mmu-miR-203-3p
- mmu-miR-223-3p
- mmu-miR-297a-5p
- mmu-miR-301b-3p
- mmu-miR-30e-5p
- mmu-miR-324-3p
- mmu-miR-335-3p
- mmu-miR-3473a
- mmu-miR-34a-5p
- mmu-miR-34b-5p
- mmu-miR-425-5p
- mmu-miR-466f-3p
- mmu-miR-467f
- mmu-miR-5101
- mmu-miR-5125
- mmu-miR-541-5p
- mmu-miR-669f-3p
- mmu-miR-692
- mmu-miR-7a-1-3p
- mmu-miR-7a-2-3p
- mmu-miR-876-5p
- mmu-miR-882
- mmu-miR-9-5p

microRNA set: positive regulation of B cell receptor signaling pathway (GO:0050861)
